Organism: Homo sapiens
Source: CellMarker 2.0
Tissue: Peripheral blood
Condition: normal

Marker genes (15):
- GZMB (granzyme B): experiment (PMID 33363531)
- CYTL1 (cytokine like 1): experiment (PMID 32788748)
- IL3RA (interleukin 3 receptor subunit alpha): reported as CD123; experiment (PMID 33363531, 33692781, 34354295, 34385315, 35095917, 35172892)
- GATA2 (GATA binding protein 2): experiment (PMID 32788748)
- LILRA4 (leukocyte immunoglobulin like receptor A4): experiment (PMID 33936072, 34702946, 35250975, 35250976)
- CD2AP (CD2 associated protein): experiment (PMID 34702946)
- CLEC4C (C-type lectin domain family 4 member C): reported as CD303; experiment (PMID 34354295, 34702946, 35250976)
- IL-3Rα: experiment (PMID 34702946)
- CD27 (CD27 molecule): experiment (PMID 31552044)
- CD19 (CD19 molecule): experiment (PMID 31552044)
- PTPRC (protein tyrosine phosphatase receptor type C): reported as CD45; experiment (PMID 33692781)
- MS4A1 (membrane spanning 4-domains A1): reported as CD20; experiment (PMID 31552044)
- CD38 (CD38 molecule): experiment (PMID 31552044)
- CLEC4A (C-type lectin domain family 4 member A): experiment (PMID 35172892)
- HLA-DR: experiment (PMID 33692781)

Cell type: Plasmacytoid dendritic cell(pDC), Peripheral blood
Cell Ontology: CL:0000784
Papers: Flow Cytometric-Based Analysis of Defects in Lymphocyte Differentiation and Function Due to Inborn Errors of Immunity. Frontiers in immunology 2019 (PMID 31552044) | Single-cell landscape of immunological responses in patients with COVID-19. Nature immunology 2020 (PMID 32788748) | Single Cell Transcriptomics Implicate Novel Monocyte and T Cell Immune Dysregulation in Sarcoidosis. Frontiers in immunology 2020 (PMID 33363531) | Increased Frequency of Dysfunctional Siglec-7 CD57+PD-1+ Natural Killer Cells in Patients With Non-alcoholic Fatty Liver Disease. Frontiers in immunology 2021 (PMID 33692781) | Single-Cell RNA Sequencing Analysis of the Immunometabolic Rewiring and Immunopathogenesis of Coronavirus Disease 2019. Frontiers in immunology 2021 (PMID 33936072) | SCITO-seq: single-cell combinatorial indexed cytometry sequencing. Nature methods 2021 (PMID 34354295) | Effects of sex and aging on the immune cell landscape as assessed by single-cell transcriptomic analysis. Proceedings of the National Academy of Sciences of the United States of America 2021 (PMID 34385315) | Mesenchymal stem cell treatment improves outcome of COVID-19 patients via multiple immunomodulatory mechanisms. Cell research 2021 (PMID 34702946)
